Organism: Homo sapiens
Source: Harmonizome dataset TISSUES Text-mining Tissue Protein Expression Evidence Scores
Set type: tissue
Association: protein-tissue associations from automated text-mining of biomedical literature
Measurement: association by text-mining

Genes (17):
- IGLL1 (immunoglobulin lambda like polypeptide 1)
- TRIAP1 (TP53 regulated inhibitor of apoptosis 1)
- KRT13 (keratin 13)
- AP1M2 (adaptor related protein complex 1 subunit mu 2)
- AP2M1 (adaptor related protein complex 2 subunit mu 1)
- GYPA (glycophorin A (MNS blood group))
- BAG1 (BAG cochaperone 1)
- CD2 (CD2 molecule)
- ENO1 (enolase 1)
- GYPE (glycophorin E (MNS blood group))
- LDHA (lactate dehydrogenase A)
- ENO2 (enolase 2)
- PTPRC (protein tyrosine phosphatase receptor type C)
- NT5E (5'-nucleotidase ecto)
- CHGA (chromogranin A)
- DNTT (DNA nucleotidylexotransferase)
- F8 (coagulation factor VIII)

Gene set: macrogamete
The larger and usually female gamete of a heterogamous organism. (BRENDA Tissue and Enzyme Source Ontology, BTO_0003802)
